Organism: Homo sapiens
Source: ChIP-Atlas target genes
Method: ChIP-seq peaks within 1 kb of the transcription start site, averaged over public experiments; at most 1,000 genes are listed

Genes ranked by mean peak score (1000):
STAT3, MTRNR2L8, MTRNR2L2, NFKBIA, SSBP2, KAT6A, NFAT5, ZNF341, STAT1, MOB4, TBL1X, NFYB, ZBTB38, TRIB1, H4C8, FAM107B, GARS1, H4C12, TIMM22, HNRNPA0, ZFAND5, H2BC4, SLC45A4, H4C3, FGL1,
RFESD, H4C15, H4C14, SPIDR, UNK, VANGL2, H4C11, POLG, NNMT, H2AC6, CTNNA1, NFE2L2, RGPD2, GREB1, BRPF1, RGPD1, PDE4D, TRIB3, ANKRD1, SLC35E2A, RHOBTB2, SFSWAP, S100A2, LUC7L2, SMARCD2,
CIC, SRI, SETD1A, WDR74, NUCKS1, HMGB1, SEPTIN9, SLC35E2B, FKBP5, DPP9, DHRS3, KRT8, LAMP1, HARBI1, ATG13, GGNBP2, H4C4, TIPARP, PMVK, RAD51AP1, FERRY3, AVPI1, SYP, GFOD1, FMC1-LUC7L2,
PTP4A1, FMC1, CD59, NEBL, UQCC4, RFFL, SIRT4, H4C5, ARMC8, USPL1, CCNL1, H4C2, HSPE1-MOB4, HSPE1, HSPD1, CLTC, SH3BP4, TAGLN2, GNAL, FBXO8, CEP44, GBA1, PDE12, COQ8B, NUF2,
BCAR3, CCDC107, PSMC3, CWC25, KNL1, DDIT4, YARS1, NME1-NME2, NME1, BHLHE40, IKBKG, UBB, RCAN1, MTF2, CMSS1, MTHFD2L, SNRNP35, NKIRAS1, NR4A1, MEF2C, CDKL3, GSN, ELL2, TIMM9, KIAA0586,
NEDD4, BIRC3, ISG20, ARL1, ILF2, PNRC1, OPN3, CHML, CUEDC1, UBE2B, EXOSC8, PFDN4, IFRD1, POLR3E, PIK3R3, PRKCI, HBP1, PRMT5, TSSC4, STX16, WASHC2C, PPP1R37, STK40, SACM1L, RFX1,
PPP5D1P, CALM3, FKBP4, CDK12, MDM2, WASHC2A, ALOX5AP, CDC25C, ULK4, LYSMD1, USP32, NCOA7, PARK7, SCNM1, ATG101, TBL1XR1, RPS7, CD55, DUSP6, POLDIP3, MAP1LC3B2, FAM53C, CALM2, FAM227B, DTWD1,
IQCH, AAGAB, SMAD3, CCDC59, NDUFS7, OGA, PDZK1, DNAJB2, ZNF335, RCL1, RAB11A, FRA10AC1, TMEM9, HRH1, PHLDB2, RPL27, OSMR, GTF2IRD2B, MAZ, RXRA, ERCC1, NBN, KRT80, BCL6, PPP6R1,
ITGB2, USP15, SLC19A2, ID1, HEXA, ELF1, TTC28, KEAP1, SREBF2, SDE2, SMARCE1, GNB2, SLC3A2, ERLIN2, FUS, HNRNPH3, POR, SKIL, CCAR2, PCGF5, EED, RBBP5, LTA4H, HES1, PKNOX1,
CKS2, CXCL8, PBLD, PPP4R3B, EIF4A3, LPP, NUFIP2, CFAP418, PPP1R15B, NIBAN2, PAFAH2, ZNF76, CHD1L, PRDX1, LDHA, RMND1, DCPH1, IL6ST, MYL12A, KCNMA1, AXL, KLF7, MYADM, POLR2J3, TGIF1,
FBXO31, NSUN6, JUND, TESMIN, ATF3, MRPS23, PIKFYVE, LARP1, DSTYK, MAP2K3, MT2A, JMJD1C, NHLRC2, DCLRE1A, SOD2, CREM, ILF3, S100PBP, SLC7A11, PRDM10, TXNIP, VPS26C, FGD4, TGFBR2, PPCDC,
SSBP1, TIA1, TSPAN4, RAP2A, OPA1, SMG5, ZBTB40, TBC1D22A, DNMT1, CLCF1, LPXN, TACC1, TPD52L1, DDIT3, BZW2, UFSP2, TCF4, NDUFS3, KBTBD4, IRF2BPL, CENPP, RCOR3, ATP2C1, DYNLT4, PCYT1A,
MAT2A, BFSP1, EIF2AK3, FBXL17, DECR1, TJP2, COX20, CTNNB1, PRR14L, GBE1, TRMO, MRPL45, TRAPPC3, SEC14L1, ARL5B, ANGEL1, TELO2, H4C9, SHF, MDM4, PDXDC1, DOHH, BTBD19, CDIPT, KANSL3,
NFKBIZ, RNF223, ATF6, ASXL1, INTS12, GSTCD, ZNF219, DNPEP, AKIRIN1, FLCN, KDM3A, CCNI, TARDBP, INKA2, DDX20, EIF3B, ZBTB4, AKAP1, ATF7-NPFF, ATF7, NOCT, PPP1R18, NAMPT, LTBR, LRRC37A3,
CYBC1, LSG1, VPS33A, FOS, VGLL4, DST, CAPN2, LRCH4, SP2, NOL8, FBXO24, SPATC1L, CCN5, EBAG9, TOR1AIP1, TTI2, ALDOA, DCLRE1B, AP4B1, ASH1L, METTL26, ACOT7, C9orf72, SLC25A45, ANKRD17,
LAMC1, ATAD2, VTA1, NMBR, SLC25A24, UBE2D3, SPAG9, GOLGA1, CD164, FBXL18, LIN54, TOB1, OXR1, EIF2D, EEF1A1, NQO1, SCNN1A, NFIB, YY1AP1, RNF139, PHACTR4, BANP, SLC7A5, PPFIBP2, MSANTD3,
SYBU, MATR3, WBP4, DRAP1, C11orf68, SYVN1, DPY19L4, POLR2A, THAP1, DAP3, MYL12B, TMEM259, NRDC, USP9X, ZNF331, UROS, BCCIP, EIF3E, TRA2B, PRKAB2, APOLD1, EIF4A2, HPS5, GTF2H1, SF3A3,
ANKRD13A, NPAS4, NFX1, SEMA4B, CYP1B1, ANP32E, GPR108, TAF15, FGA, RPS19, SMG7, FEM1A, RANBP1, TRIP4, MRPS14, RFX3, TRMT2A, MEMO1, RHBDD3, EWSR1, IL4I1, RBM43, UFD1, CDC45, NFILZ,
IPO4, CSTF1, AURKA, PHF19, CDK4, EIF4A1, RPS3A, MAPK1IP1L, MRPS24, ANKRD28, ITGB1, WBP1L, MSI2, AURKAIP1, SFR1, SELENOH, GABARAPL1, SMARCAL1, NCOA3, ATP2B1, MYNN, PCIF1, C21orf91, ERCC6L2, MTRNR2L9,
DCP1A, CNOT6, ADAT2, EIF1AD, BANF1, NOTCH2NLC, C1QTNF6, RHOH, HILPDA, FAM228B, GPRC5A, UCHL5, RO60, HSPA9, RPL37, BEST3, CHMP7, RPS29, NOLC1, ING3, LATS1, PSMA1, MARCHF7, C1RL, RPL38,
PNPLA8, CYCS, USP36, TFPT, CXCL2, STX18, ATR, PRPF31, PEX3, HSP90AA1, ARL4A, DPM1, TADA3, ARPC4-TTLL3, ARPC4, MOCS3, CENPN, ANKMY2, KLHL12, PPP1R13L, HIBADH, UIMC1, SLC25A32, DCAF13, WASHC5,
NSMCE2, USP30, SMAD7, AKT1S1, ARSG, TCP11L2, TXNRD1, MIA3, CCDC88A, PAXBP1, CBX3, S100A16, FOXJ3, PIP4K2B, SLC60A2, SCAF11, USP54, ECH1, GPBP1, HNRNPD, TMEM248, CDON, ZNG1E, RMND5A, KAT5,
PHRF1, SMIM14, ITFG2, PTDSS1, MRPL44, BRWD1, SBNO1, GPR137, CALD1, SIK1B, SIK1, AHCYL1, ZNF3, DDX59, FBXO33, TP53I3, BCL2L13, SEC31A, DYRK1A, XPNPEP3, ST13, TANK, PICALM, DR1, FMN1,
HDAC2, TEAD1, HNRNPA2B1, SLX1B, SLX1A, BOLA2B, BOLA2, GALK2, RMI1, HNRNPK, GABPB2, POLR1G, RPS20, MTERF3, SF3B6, COMMD6, RPS26, NOL11, NRL, KDM1A, DCT, ZBTB45, ALG10B, SLC1A5, MSL2,
ALDH3A1, MRPS15, NUP107, SPOP, MBNL1, HEXIM2, AP1G1, EEF1D, ZC3H6, RANBP2, SEC22C, SRGN, GFI1B, CFLAR, PSIP1, TMCC1, UPF2, AFF1, MYO9B, HAUS8, UTP18, MBTD1, NSUN4, HSP90AB1, CSDE1,
SRFBP1, ZFAND3, CSRNP1, FCHSD2, SRSF1, NR1D2, TSC1, KAT7, PDCD1LG2, ZNF24, MICOS10-NBL1, MICOS10, AMOTL2, POLR2M, ABCG1, WASL, UQCRC2, RPL6, CUL2, NR3C1, WASF1, RPL22, LZTFL1, SNRPB2, DDX23,
LIMS1, STAT6, KDM2A, CDC40, NACA, ASAH1, TM4SF4, DHX8, NEURL2, CTSA, SLC25A36, C18orf63, ZDHHC5, ACSL1, LNPEP, LOC730183, SNAP29, PI4KA, PDAP1, IRF9, BUD31, KAT6B, TBC1D17, SIRT6, DNAJB12,
USP48, UTP3, DIAPH1, G3BP1, CCDC174, INO80C, UQCRH, SRCAP, LRRC41, SLC33A1, PSMD3, KMT2A, CDC73, ZBTB37, SPNS1, ZBED11, TIGD5, SECISBP2, PAXIP1, COPS2, ANKRD24, TUT1, MRPL24, CCNT1, MED23,
THRAP3, IBA57, CBLL1, STARD4, PPM1A, PRKDC, MCM4, HERPUD1, B4GAT1, RGS3, SMG6, DENR, NGLY1, USP3, WDR45B, CCDC77, ANPEP, SNX27, UBAP2L, TPT1, SNRPE, DDX18, RAD23B, DCAF10, FRAT1,
CACYBP, TM9SF4, S100A13, LRPPRC, MTMR14, LTAP1, COPS4, RPL5, BTG1, RAB7A, LMNA, SPATA17, GPATCH2, RBBP6, SRSF7, CCT5, ATPSCKMT, PCBP2, WDPCP, MDH1, MIA2, TBL3, ZNF384, PRCC, SNRPB,
PPP6R3, ZBTB20, UNKL, CDCA7L, GSPT1, DCAKD, ATP5MC2, THOC1, SS18, ZCWPW2, AZI2, PRKCE, ATXN7L2, NAPA, MCOLN1, RPL24, AP4E1, CITED2, ITPRIP, CHMP3, TRIM37, UBE2Q1, WDR36, PLEC, MRPS18C,
HELQ, BNIP1, PCNX4, COX16, MARCHF8, STK35, ASPSCR1, PSMD8, PRR19, PAFAH1B3, PPP2R5C, CSNK2A1, ZBTB2, JPH2, U2SURP, MT1X, RNF19A, C12orf57, SNX17, EIF2B4, PLEKHG2, SRSF2, MFSD11, NR1H2, NFYC,
CALM1, SLC44A1, RRAS, KMT2D, ABLIM1, PTCD3, POLR1A, SESN1, DUSP1, PREPL, YTHDC1, MGRN1, ARIH1, NADK, HEXIM1, LOC112694756, PTPRM, RNF103-CHMP3, BCLAF1, STAU1, C2CD5, SRXN1, SASH1, HMGCS1, AHCYL2,
BOLA2-SMG1P6, DCP1B, HIKESHI, ECT2, NOTCH2NLA, GSTA4, CSTF2T, POMP, CAMKMT, SMC3, MCCC1, SSNA1, ANAPC2, ABHD16A, EPC1, DGLUCY, ZNF687, VIRMA, HSPA6, N4BP2, AP2S1, COPS7A, LAMTOR5, TXN, RUVBL1,
LYRM1, ZNG1C, TFRC, TATDN3, NSL1, CASC3, RAD52, FAM227A, CBY1, RPL15, ITGB3BP, EFCAB7, CCNC, DSTN, INPP4B, TREX1, CCDC86, PPIP5K2, GIN1, POLE3, C9orf43, TTC39A, UHRF2, ZFP91, DRC8,
WTAP, HPD, TET3, SH2B1, DYNLL1, DDX41, ZNF839, BLOC1S1, SELENOW, DCAF11, RPS27, CHMP4B, TFF1, RIC8B, ADARB1, CLDN2, UGT2B7, ZNF106, BABAM2, COMMD2, SLC24A1, ATP1B3, RLF, FAM110A, TRIQK,
BMS1, MPHOSPH10, B3GAT3, GORASP2, RIMOC1, SNX16, WRAP53, YJU2B, UQCC6, MRPS11, MRPL46, AMZ1, SARAF, ATP8A1, CLDN12, CCN2, UQCRQ, GDF9, INTS4, EFHB, INTS14, SRSF10, SEPTIN7, CHTOP, AMD1,
GPCPD1, LANCL2, TSFM, RAB5A, TACC2, ALG10, COMMD4, LRP6, BZW1, PPP1R21, DENND4A, CDKN1A, TOP2B, NIBAN3, MEPCE, WBP2, BTRC, KCTD3, PES1, SEC22B, CLN3, RBKS, SCAND1, TNFAIP1, IFT20,
PARP2, GTF2B, TMEM242, ANKRD13D, AP3S2, CYP3A43, COMMD1, DUS3L, SPRED2, FDXACB1, CFAP68, IFRD2, PTPN12, UCHL3, NBPF1, NUDCD1, DENND4B, PARL, NKTR, STX4, C3orf86P, MDC1, ZNF547, TRAPPC2B, DSE,
MBD3, RBPJ, CCDC90B, RAPGEF6, BOD1, CDH18, ANKRD40, ZC3H10, APTX, RAB30, INTS9, HMBOX1, MCEE, MAF1, COXFA4, MAD2L1BP, WARS2, ARL14EP, WASF2, CCNH, UBC, YWHAZ, BCL3, RB1, FAM149B1

Factor: EP300 (EP300 lysine acetyltransferase)
